Organism: Homo sapiens
Source: miEAA, miRTarBase mature

microRNAs (44):
- hsa-let-7b-5p
- hsa-let-7e-5p
- hsa-miR-1180-3p
- hsa-miR-1251-3p
- hsa-miR-145-5p
- hsa-miR-146a-5p
- hsa-miR-146b-5p
- hsa-miR-16-5p
- hsa-miR-1827
- hsa-miR-300
- hsa-miR-302a-5p
- hsa-miR-30a-5p
- hsa-miR-30c-5p
- hsa-miR-374b-3p
- hsa-miR-374c-5p
- hsa-miR-381-3p
- hsa-miR-3929
- hsa-miR-4268
- hsa-miR-4448
- hsa-miR-4478
- hsa-miR-4524a-5p
- hsa-miR-4524b-5p
- hsa-miR-4649-3p
- hsa-miR-4664-3p
- hsa-miR-4690-5p
- hsa-miR-4720-3p
- hsa-miR-4722-5p
- hsa-miR-4768-3p
- hsa-miR-4804-3p
- hsa-miR-5195-3p
- hsa-miR-6165
- hsa-miR-624-3p
- hsa-miR-6510-5p
- hsa-miR-655-3p
- hsa-miR-665
- hsa-miR-6771-3p
- hsa-miR-6772-3p
- hsa-miR-6808-5p
- hsa-miR-6850-3p
- hsa-miR-6893-5p
- hsa-miR-7153-5p
- hsa-miR-7160-5p
- hsa-miR-940
- hsa-miR-944

microRNA set: UTP15
